# methylmalonic aciduria due to methylmalonyl-CoA mutase deficiency

Organism: Danio rerio
Source: Alliance of Genome Resources disease annotations
Evidence codes: IEA electronic annotation

A methylmalonic acidemia characterized by accumulation of methylmalonic acid in the blood that is unresponsive to vitamn B12 therapy and that has material basis in mutation in the MUT gene on chromosome 6p12.3.

Associated genes (1):
- mmut (methylmalonyl CoA mutase): implicated via orthology, IEA based on MMUT (Hsa), Mmut (Mmu)

Identifier: DOID:0060740
Synonyms: MAMM; methylmalonic acidemia due to methylmalonyl-CoA mutase deficiency; MMA due to MCM Deficiency; vitamin B12-unresponsive methylmalonic aciduria
Parent terms: is a methylmalonic acidemia
